# resistance to chemicals: normal (Congo Red)

Organism: Candida albicans SC5314
Source: Candida Genome Database phenotype annotations

Genes whose perturbation gives this phenotype (3):
- SKN7 (kinase-regulated stress-responsive transcription factor): null, homozygous diploid, classical genetics PMID:28752552
- TLO1 (Tlo1p): overexpression, homozygous diploid, classical genetics, expression restores tolerance to Congo Red and calcofluor white in the tlo null mutant PMID:38048294
- CTA26 (Cta26p): overexpression, homozygous diploid, classical genetics, expression restores tolerance to Congo Red and calcofluor white in the tlo null mutant PMID:38048294

Parent terms: is a resistance to chemicals: normal
